positive regulation of protein neddylation
Macaca mulatta, Gene Ontology annotations

Any process that activates or increases the frequency, rate or extent of protein neddylation.

Identifier: GO:2000436
Synonyms: positive regulation of RUB1-protein conjugation
Parent terms: is a positive regulation of protein modification by small protein conjugation or removal; is a regulation of protein neddylation
Regulates: positively regulates protein neddylation
Aspect: biological process
Evidence codes: IBA biological aspect of ancestor; IEA electronic annotation

Genes annotated directly (4):
- DCUN1D1 (defective in cullin neddylation 1 domain containing 1): involved in, IEA; IBA
- DCUN1D2 (defective in cullin neddylation 1 domain containing 2): involved in, IEA
- DCUN1D3 (defective in cullin neddylation 1 domain containing 3): involved in, IEA; IBA
- DCUN1D5 (defective in cullin neddylation 1 domain containing 5): involved in, IBA; IEA
